Disease: Boutonneuse Fever
Species: Homo sapiens
Database: DisGeNET, all sources
UMLS: C0006060
Class: Disease or Syndrome

Score below 0.1, mostly text-mined (13):
IL10, TNF, BCL2, CASP3, IFNG, IDO1, NOS2, CCL5, CCL19, CCL21, TLR4, ISG15, USP18
